GO0051492 regulation of stress fiber assembly
Homo sapiens, miEAA, miRWalk GO mature

microRNAs (10):
hsa-miR-148b-3p, hsa-miR-335-5p, hsa-miR-124-3p, hsa-miR-320a-3p, hsa-miR-146a-5p, hsa-miR-584-5p, hsa-miR-106b-5p, hsa-miR-138-5p, hsa-miR-32-5p, hsa-miR-193b-3p
